Transcription factor: RFX8 (regulatory factor X8)
Species: Homo sapiens
Database: ChEA3 tissue library, upper GI
Content: genes co-expressed with the factor in samples of this tissue

Co-expressed genes (300):
CIMIP2C, CCP110, PABPC1P12, EPHA8, RP11-364M6.1, CEACAMP10, SIRT5, PDE6D, HNRNPKP3, DASS-23B5.1, MBNL3, SDSL, KIF9, RP1-152L7.5, LRRC63, SLC10A5, LL0XNC01-131B10.2, STEAP2, SLC52A1, RBKS, HENMT1, ARL4C, ENTPD1, NAIF1, CFAP46,
ARMH1, ALG2, OR7E36P, CEP20, TSPAN13, LYPD6B, FERRY3, RRP9, VPS37C, GJB4, FUT2, SYT9, SPA17, ABLIM3, EID3, CFAP221, EIF1AD, TSSC2, ZNF263, TTC21A, RPS23P8, BBS5, HES6, COX6C, PTPRT,
TRIM54, MTERF1, RSU1, AFF1, SLC25A1, CTNNBL1, TUBGCP2, RP11-343H5.4, PCYT2, RPL39P5, MINDY2, CIMIP1, ANKRD30B, TMPRSS13, STAM2, HOMER1, TRAPPC8, RP11-467J12.4, RALGAPB, CYC1, FAF2, MGC2752, CALML4, SPTA1, TXNDC9,
LDAH, CEP126, NOL3, DCXR, BARX2, HTN3, RUVBL1, AGTPBP1, LECT2, DEFB1, LYARP1, ARHGAP11B, OSTC, CIMIP2A, METAP1, IL17RE, DUSP14, CENPBD2P, CLEC12A, SLC51A, HSD17B10, AGAP1, PRELID3B, ATP5F1E, CYP2B6,
MTFR1, DRC12, AC244489.1, TLR3, SPG21, NPIPA8, RP11-504P24.3, TMEM138, EIF3EP2, CDH12, SLCO1A2, ACP7, RPS12P26, YIF1B, ADAM11, DELE1, CUL3, ZNF408, RP11-977G19.10, MASP1, MDH1B, CNOT7P2, MTCYBP4, SUCLA2P1, DBP,
SCRT2, TCF20, NPM1P18, UBXN10, FAAH2, CABP7, FAM220A, ENPP5, TTLL9, RP11-894J14.5, CNPY2, LRFN1, PATL2, TCEANC2, CTSLP2, ANKLE2, PLPPR3, CCDC66, KMO, MARVELD3, STAM, GCSHP5, TCAM1P, DHCR7, PRDX3,
ACY1, CD28, RP11-571F15.2, RFX2, RP11-356O24.1, POMZP3, FAR2P2, RP1-152L7.8, C1orf198, RPL7P9, EVL, SLAMF7, RPL7L1, TUNAR, ZMAT5, DEGS2, ZBBX, FEZF1, RP4-673D20.6, CRYZL1, CCDC78, NTS, ZNF233, STX5, GAS2L2,
TCN2, CTSH, EPB41L4B, AGGF1P8, TTC12, RPS6KA6, TUBG2, RP11-17M15.2, PLCXD1, TMEM200B, ZNF8-ERVK3-1, SOX2, FIGN, ANP32BP3, CNOT2, TRBC2, AGR3, RPL12P30, ELOC, KPNA6, ETF1P2, NECTIN2, SFXN1, NPIPA7, RGS9,
TMEM108, CEP120, TMEM144, DCAF8L2, TMEM174, PSMA5, LARP6, PDAP1, HSPE1P25, NPM1P52, ADISSP, RP11-175P19.2, CD37, TMEM190, ZNF859P, PSENEN, OTUD3, CIB4, SH3BGRL3, RP11-481N16.1, LETM1, RBM23, RSPH10B, COMT, SCX,
KATNBL1P6, AC026348.1, PLAC8, EARS2, TXNL4B, GUSBP2, Z97634.3, SFXN4, DRAM2, IFT57, BTBD7, SNX16, LRRIQ1, GNG7, RP11-21M7.2, BEST4, SYN2, PDE9A, RPL12P37, NIPAL4, ATP6V1H, SPATA33, EFHC1, LRRC70, PDCL3P4,
ADGB, CYTH2, DNAAF1, ANXA7, RPSAP9, AKAP14, DNAH7, UPK3B, VIPAS39, RPL26L1, DNAAF4, CD164L2, AKAP9, CCDC17, CDV3, DNAI4, RP11-468E2.2, FXYD3, DNAI1, RPL19P18, CFAP91, SIGLEC10, CFAP47, KIAA0408, SCOC,
S100A13, ARMC3, EVC2, ARMCX7P, ELP2, PAQR3, HYDIN, UBXN11, RP11-832N8.1, DNAH10, LRRC71, RP11-175B9.2, MATCAP1, ASXL2, NR2C1, DYNLL1, SPCS1, INPPL1, CHD9, MANBA, TLR1, ATP6V0A1, TPPP3, SLC16A6P1, MAPKAP1
